Transcription factor: NEUROD6 (neuronal differentiation 6)
Species: Homo sapiens
Database: ChEA3 tissue library, lymphatic
Content: genes co-expressed with the factor in samples of this tissue

Co-expressed genes (300):
OR4N5, KRTAP6-1, OR4B1, DEFB104A, OR8J1, OR5T3, DEFB121, OR6P1, OR4K14, OR14C36, TRIM49C, TRIM48, OR1A1, DEFB106B, DEFB107B, OR5K4, NPVF, FAM24A, OR6Y1, OR4D5, ZNF733P, OOSP2, OR4C7P, OR10H5, OR51T1,
OR52L1, OR4E2, SPPL2C, OR5L2, KRTAP9-2, LYZL2, OR5AR1, OR10A7, UBTFL7, OR5D18, OR5H14, OR4A16, OR4D2, DEFB129, OR10G3, DEFB103A, OR5K3, OR8I2, OR4D11, RP11-583F24.3, PRAMEF20, OR5D13, LALBA, DEFB128, OR10H4,
RP11-626K17.5, DEFB107A, OR4F15, CCDC63, OR11H12, OR2M4, ELSPBP1, OR2A12, LGALS13, PRAMEF18, OR51L1, KRT28, OR2T6, OR4K17, OR51A7, RP11-137P24.5, OR2M3, RP11-1396O13.15, OR8H1, OR9I1, OR6B2, SPATS1, SOX5P1, GSTA11P, TRIM51BP,
OR52I2, OR4S1, KRTAP20-2, DEFB104B, OR7C2, SPANXN5, CSHL1, LCN9, OR52J3, OR5T1, OR51F2, OR11H1, OR4C9P, OR52M1, OR4F4, OR5AS1, SPATA31D3, DEFB103B, CRISP1, POM121L2, OR51F1, OR4X2, KRTAP6-3, OR4F8P, OR4C3,
CXorf66, PRAMEF28P, DRD2, OR5H1, KRTAP9-4, OR4C16, OR5T2, FAM47B, OR6K6, OR10H3, OR4K13, ZP4, OR5B3, SPATA19, OR9Q2, OR8H3, OR56A1, OR6C75, PPBPP1, OR10G8, OR8K1, MBD3L3, SUN5, OR5K1, OR10G7,
OR6C68, OR2M1P, KCNK18, OR5M10, OR4N1P, OR2M7, TRIM53CP, OR5M1, UBTFL2, OR2G2, OR51D1, OR4K2, SLC6A18, SPATA31A1, OR8K3, KRTAP17-1, OR13F1, OR9K2, SSX11P, BPIFB6, MC3R, CSH2, GPX5, DCAF8L1, UMOD,
SERPINA13P, AC068042.1, EI24P4, MBD3L2, KRTAP6-2, OR2V2, OR1D2, CT476828.11, CT476828.22, BPIFC, GUCA1C, OR4C10P, DEFB105B, KRTAP24-1, OR51S1, OR5H15, OR10A3, OR4S2, RP11-578F21.4, DEFB119, DYTN, TRIM49B, ZNF285CP, ATP4A, NLRP13,
FSHR, OR52A1, GPR149, SPHKAP, DSG4, KRT39, OR10H2, OR6Q1, KRTAP20-1, OR2B3, OR10H1, KIR3DP1, MTNR1A, OR4C49P, OR1S2, ZNF705CP, NPSR1, VN1R4, TAAR5, VN1R6P, IFNA17, IFNA10, OR56A4, OR4Q3, RP11-1379J22.7,
TAS1R2, OR5L1, OR4M1, SPRR2B, OR51G2, OR1E1, ABCC12, MROH2B, OR1S1, OR4C46, PRAMEF5, OR2T7, TRIM77, SCN10A, OR6C76, CT47A12, OR52K2, RP11-652G5.1, FGF6, SORCS3, BPIFB3, SPATA31F2P, OR4L1, OR51I2, KRT76,
SPATA16, HTR3D, OR11H2, OR2A14, NELL1, CNGA3, MARCO, SPATA31C2, OR5A2, PRAMEF30P, OR52K1, OR51G1, OR1M1, OR11G2, PRR21, TGM7, CLDN17, ALDH7A1P1, OR10J3, RPTN, OR2J1, SLC22A24, NXPE4, CFAP65, FAM149B1P1,
OR10G4, CYP2A13, OR1A2, MUC17, TRIM77BP, PRAMEF22, OR3A4P, PRAMEF2, OR4X1, OR1I1, CST11, DSPP, OR1J2, UGT2A2, GPRC6A, OR2AG1, HNRNPCL3, OR51A4, GOLGA6A, OR8H2, GOT1L1, TAAR9, CATSPER4, MUC2, KRT33A,
OR9G1, FRMPD2B, OR2T4, PAGE3, PRAMEF12, OR52D1, OR4A21P, OR5A1, PDHA2, PRAMEF9, OR6X1, PRAMEF25, CH17-223I5.7, OR10G9, TBX22, ZSWIM5P3, HCRTR2, WFDC10A, C1orf94, HYDIN, CDY1, OR5AP2, OR52A5, OR2F2, POTEB3
